Organism: Mus musculus
Source: Mouse Genome Informatics, Mammalian Phenotype annotations of single-gene genotypes
Further genes annotated only to more specific terms: 571

Genes whose perturbation gives this phenotype (107):
- Otx2 (orthodenticle homeobox 2): Otx2<tm1Sla>/Otx2<tm1Sla> PMID:8565836; Otx2<tm1Sia>/Otx2<tm1Sia> PMID:9895322; Otx2<tm1Sia>/Otx2<tm4Sia> PMID:11820816; 7 more
- Mecp2 (methyl CpG binding protein 2): Mecp2<tm1.1Bird>/Y PMID:23452848
- Hoxb2 (homeobox B2): Hoxb2<tm2.2Fmr>/Hoxb2<tm2.2Fmr> PMID:23197710
- Col2a1 (collagen, type II, alpha 1): Col2a1<tm1.1Ksec>/Col2a1<tm1.1Ksec> PMID:20730911
- Ybx1 (Y box protein 1): Ybx1<tm1Tuch>/Ybx1<tm1Tuch> PMID:17082189
- Rnf111 (ring finger protein 111): Rnf111<Gt(Betageo)1Vep>/Rnf111<Gt(Betageo)1Vep> PMID:11298452
- l4Jus2: l4Jus2/l4Jus2 PMID:16466971
- Trpm6 (transient receptor potential cation channel, subfamily M, member 6): Trpm6<tm1.1Rws>/Trpm6<tm1.1Rws> PMID:19692351
- Aspm (abnormal spindle microtubule assembly): Aspm<tm1(cre)Mrc>/Aspm<tm1(cre)Mrc> PMID:26581405
- Nr6a1 (nuclear receptor subfamily 6, group A, member 1): Nr6a1<tm1Coo>/Nr6a1<tm1Coo> PMID:16530751
- Ubr5 (ubiquitin protein ligase E3 component n-recognin 5): Ubr5<tm1Ckww>/Ubr5<tm1Ckww> PMID:15282321
- Wdr4 (WD repeat domain 4): Wdr4<tm1.1Hsi>/Wdr4<tm1.1Hsi> PMID:26751069
- Tubb4a (tubulin, beta 4A class IVA): Tubb4a<em1Avan>/Tubb4a<em1Avan> PMID:32463361
- Hic1 (hypermethylated in cancer 1): Hic1<tm1Sbb>/Hic1<tm1Sbb> PMID:10655551
- Pdpk1 (3-phosphoinositide dependent protein kinase 1): Pdpk1<tm1Ejm>/Pdpk1<tm1Ejm> PMID:15116068; Pdpk1<tm2Ejm>/Pdpk1<tm2Ejm> PMID:15116068
- Ipmk (inositol polyphosphate multikinase): Ipmk<tm1Yrk>/Ipmk<tm1Yrk> PMID:15939867
- Pgap1 (post-GPI attachment to proteins 1): Pgap1<oto>/Pgap1<oto> PMID:4019727
- Chd7 (chromodomain helicase DNA binding protein 7): Chd7<Coa1>/Chd7<+> PMID:22658483
- Ttbk2 (tau tubulin kinase 2): Ttbk2<tm1Dral>/Ttbk2<tm1Dral> PMID:21548880
- Ctnnal1 (catenin alpha like 1): Ctnnal1<Gt(RRJ603)Byg>/Ctnnal1<Gt(RRJ603)Byg> PMID:32258033
- Lmo4 (LIM domain only 4): Lmo4<tm1Thr>/Lmo4<tm2Thr> PMID:14966285
- Rgma (repulsive guidance molecule family member A): Rgma<tm1Arbr>/Rgma<tm1Arbr> PMID:14749425
- Hes1 (hes family bHLH transcription factor 1): Hes1<tm1Fgu>/Hes1<tm1Fgu> PMID:8543157
- Uchl5 (ubiquitin carboxyl-terminal esterase L5): Uchl5<Gt(OST447189)Lex>/Uchl5<Gt(OST447189)Lex> PMID:21048919
- Rapgef2 (Rap guanine nucleotide exchange factor (GEF) 2): Rapgef2<tm1.2Hous>/Rapgef2<tm1.2Hous> PMID:20595512
- Dhcr7 (7-dehydrocholesterol reductase): Dhcr7<tm1Fdp>/Dhcr7<tm1Fdp> PMID:20670678
- Pax6 (paired box 6): Pax6<Sey>/Pax6<Sey> PMID:17942732
- Kcna1 (potassium voltage-gated channel, shaker-related subfamily, member 1): Kcna1<mceph>/Kcna1<mceph> PMID:8995755
- Gtf2ird1 (general transcription factor II I repeat domain-containing 1): Gtf2ird1<Gt(XE465)Byg>/Gtf2ird1<Gt(XE465)Byg> PMID:19109438
- st (shaker-short): st/st
- Micu1 (mitochondrial calcium uptake 1): Micu1<em#Fink>/Micu1<em#Fink> PMID:27477272
- Btaf1 (B-TFIID TATA-box binding protein associated factor 1): Btaf1<m1Fme>/Btaf1<m1Fme> PMID:21419221
- Sptbn1 (spectrin beta, non-erythrocytic 1): Sptbn1<tm1Mish>/Sptbn1<tm1Mish> PMID:12543979
- Gtf2i (general transcription factor II I): Gtf2i<Gt(XE029)Byg>/Gtf2i<Gt(XE029)Byg> PMID:19109438
- Slk (STE20-like kinase): Slk<Gt(BC0415)Wtsi>/Slk<Gt(BC0415)Wtsi> PMID:24868594
- Dll1 (delta like canonical Notch ligand 1): Dll1<tm1Gos>/Dll1<tm1Gos> PMID:9109488
- Hoxa2 (homeobox A2): Hoxa2<tm2.1Fmr>/Hoxa2<tm2.1Fmr> PMID:23197710
- Lama5 (laminin, alpha 5): Lama5<Gt1Jhm>/Lama5<Gt1Jhm> PMID:16365040
- Apc (APC, WNT signaling pathway regulator): Apc<tm3Mmt>/Apc<tm3Mmt> PMID:12645927; Apc<Min>/Apc<tm1Tno> PMID:20084116; Apc<tm1.1Tno>/Apc<tm1Tno> PMID:20084116
- Hsd17b7 (hydroxysteroid (17-beta) dehydrogenase 7): Hsd17b7<tm1Gibo>/Hsd17b7<tm1Gibo> PMID:18669642
- Bag6 (BCL2-associated athanogene 6): Bag6<tm1Pmc>/Bag6<tm1Pmc> PMID:16287848
- Piga (phosphatidylinositol glycan anchor biosynthesis, class A): Piga<tm1.1Tak>/Piga<+> PMID:10092065
- Grhl3 (grainyhead like transcription factor 3): Grhl3<tm1(cre)Cgh>/Grhl3<tm1(cre)Cgh> PMID:20152175
- Dlc1 (deleted in liver cancer 1): Dlc1<tm1Lec>/Dlc1<tm1Lec> PMID:15710412
- Kitl (kit ligand): Kitl<Sl>/Kitl<Sl>
- Foxj1 (forkhead box J1): Foxj1<tm1Slb>/Foxj1<tm1Slb> PMID:19906869
- Ncald (neurocalcin delta): Ncald<tm1.1(KOMP)Vlcg>/Ncald<tm1.1(KOMP)Vlcg> PMID:30853885
- Smad5 (SMAD family member 5): Smad5<tm1Zuk>/Smad5<tm1Zuk> PMID:10079226
- Casp9 (caspase 9): Casp9<tm1Flv>/Casp9<tm1Flv> PMID:9708735
- Mapk7 (mitogen-activated protein kinase 7): Mapk7<tm1Jsca>/Mapk7<tm1Jsca> PMID:14675480
- Cdh2 (cadherin 2): Cdh2<Gt(OST49160)Lex>/Cdh2<Gt(OST49160)Lex> PMID:15614770
- crn (cranioschisis): crn/crn
- Lmx1b (LIM homeobox transcription factor 1 beta): Lmx1b<tm1Rjo>/Lmx1b<tm1Rjo> PMID:17166916
- Pten (phosphatase and tensin homolog): Pten<tm1Mak>/Pten<tm1Mak> PMID:9799734
- Tgif1 (TGFB-induced factor homeobox 1): Tgif1<tm1Ychn>/Tgif1<tm1Ychn> PMID:17082251; Tgif1<tm1Ychn>/Tgif1<+> PMID:17082251
- Disp1 (dispatched RND transporter family member 1): Disp1<icb>/Disp1<icb> PMID:15576405
- Foxc1 (forkhead box C1): Foxc1<ch>/Foxc1<ch> PMID:5500588
- Nodal (nodal growth differentiation factor): Nodal<tm1Mku>/Nodal<tm1.1Mku> PMID:11311163
- Apaf1 (apoptotic peptidase activating factor 1): Apaf1<Gt(IRESBetageo)XIX18Pgr>/Apaf1<Gt(IRESBetageo)XIX18Pgr> PMID:9753320
- Ncoa6 (nuclear receptor coactivator 6): Ncoa6<tm1Hhs>/Ncoa6<tm1Hhs> PMID:15143190; Ncoa6<tm1.1Jkr>/Ncoa6<tm1.1Jkr> PMID:12446700
- Dlx6 (distal-less homeobox 6): Dlx5/Dlx6<tm1Levi>/Dlx5/Dlx6<tm1Levi> PMID:12434331
- Gpt2 (glutamic pyruvate transaminase (alanine aminotransferase) 2): Gpt2<tm1a(KOMP)Wtsi>/Gpt2<tm1a(KOMP)Wtsi> PMID:27601654
- Fuz (fuzzy planar cell polarity protein): Fuz<Gt(OSTGST001398)Lex>/Fuz<Gt(OSTGST001398)Lex> PMID:21935430
- Rfx4 (regulatory factor X, 4 (influences HLA class II expression)): Rfx4<Tg(Myh6-CYP2J2)Tr5Dcz>/Rfx4<Tg(Myh6-CYP2J2)Tr5Dcz> PMID:12925582
- Magoh (mago homolog, exon junction complex core component): Magoh<Mos2>/Magoh<+> PMID:20364144
- Wasf1 (WASP family, member 1): Wasf1<Gt(VICTR37)1Kwak>/Wasf1<Gt(VICTR37)1Kwak> PMID:12716942
- Chrd (chordin): Chrd<tm1Emdr>/Chrd<tm1Emdr> PMID:17634368
- Hgs (HGF-regulated tyrosine kinase substrate): Hgs<tn>/Hgs<tn> PMID:6024256
- Pole3 (polymerase (DNA directed), epsilon 3 (p17 subunit)): Pole3<tm1(KOMP)Vlcg>/Pole3<tm1(KOMP)Vlcg> PMID:32553171
- Plp1 (proteolipid protein (myelin) 1): Plp1<jp-rsh>/Y PMID:12645075
- Pomgnt1 (protein O-linked mannose beta 1,2-N-acetylglucosaminyltransferase): Pomgnt1<tm1Lex>/Pomgnt1<tm1Lex>
- Eml1 (echinoderm microtubule associated protein like 1): Eml1<heco>/? PMID:24859200
- Pax2 (paired box 2): Pax2<tm1Mbu>/Pax2<tm1Mbu> PMID:10934015; Pax2<1Neu>/Pax2<1Neu> PMID:8943028
- Kdm6a (lysine (K)-specific demethylase 6A): Kdm6a<Gt(RRA094)Byg>/Y
- Foxq1 (forkhead box Q1): Foxq1<tm1Wen>/Foxq1<tm1Wen> PMID:18544931
- Ndst1 (N-deacetylase/N-sulfotransferase (heparan glucosaminyl) 1): Ndst1<tm1.1Grob>/Ndst1<tm1.1Grob> PMID:16020517
- Ift172 (intraflagellar transport 172): Ift172<tm1Lmgd>/Ift172<tm1Lmgd> PMID:18930042
- Ssbp3 (single-stranded DNA binding protein 3): Ssbp3<Tg(SOD1)1Hssk>/Ssbp3<Tg(SOD1)1Hssk> PMID:15857913; Ssbp3<Gt(XB276)Byg>/Ssbp3<Gt(XB276)Byg> PMID:16864769
- Mcph1 (microcephaly, primary autosomal recessive 1): Mcph1<tm1.1Zqw>/Mcph1<tm1.1Zqw> PMID:21947081
- En1 (engrailed 1): En1<tm1Alj>/En1<tm1Alj> PMID:7925010
- Dlx5 (distal-less homeobox 5): Dlx5/Dlx6<tm1Levi>/Dlx5/Dlx6<tm1Levi> PMID:12434331
- Elp1 (elongator complex protein 1): Elp1<Gt(BGB184)Byg>/Elp1<Gt(BGB184)Byg> PMID:19015235; Elp1<tm1Id>/Elp1<tm1Id> PMID:22046433; Elp1<tm1.1Id>/Elp1<tm1.1Id> PMID:22046433
- Marcks (myristoylated alanine rich protein kinase C substrate): Marcks<tm1Pjb>/Marcks<tm1Pjb> PMID:7862670
- Vldlr (very low density lipoprotein receptor): Vldlr<tm1Her>/Vldlr<tm1Her> PMID:10380922
- Lamc1 (laminin, gamma 1): Lamc1<tm1Umr>/Lamc1<tm1Umr> PMID:17942732
- Tcf4 (transcription factor 4): Tcf4<tm1Zhu>/Tcf4<tm1Zhu> PMID:17878293
- Lhx1 (LIM homeobox protein 1): Lhx1<tm1Bhr>/Lhx1<tm1Bhr> PMID:7700351
- lgl (legless): lgl/lgl PMID:3406741
- Gsx2 (GS homeobox 2): Gsx2<tm1.1Kc>/Gsx2<tm1.1Kc> PMID:19208224
- Ccdc39 (coiled-coil domain containing 39): Ccdc39<prh>/Ccdc39<prh> PMID:29317443
- Pcnt (pericentrin (kendrin)): Pcnt<Gt(RRU388)Byg>/Pcnt<Gt(RRU388)Byg> PMID:25220058
- Commd1 (COMM domain containing 1): Commd1<tm1Bvds>/Commd1<tm1Bvds> PMID:17371845
- Fbxw7 (F-box and WD-40 domain protein 7): Fbxw7<tm1Sje>/Fbxw7<tm1Sje> PMID:14766969
- Hira (histone cell cycle regulator): Hira<tm1Pjs>/Hira<tm1Pjs> PMID:11884616
- Mid1 (midline 1): Mid1<tm1Mero>/Y PMID:20181585
- Tulp3 (TUB like protein 3): Tulp3<tm1Jng>/Tulp3<+> PMID:11406614
- Kras (Kras proto-oncogene, GTPase): Kras<tm4.1Tyj>/Kras<+> PMID:15093544
- Lrp8 (low density lipoprotein receptor-related protein 8, apolipoprotein e receptor): Lrp8<tm1Her>/Lrp8<tm1Her> PMID:10380922
- Drd2 (dopamine receptor D2): Drd2<tm1Low>/Drd2<tm1Low> PMID:11158626
- Phgdh (3-phosphoglycerate dehydrogenase): Phgdh<tm1.1Shfu>/Phgdh<tm1.1Shfu> PMID:14645240
- Mirc20: Mirc20<tm1.1Blel>/Mirc20<tm1.1Blel> PMID:26212322
- Vangl2 (VANGL planar cell polarity 2): Vangl2<Lp>/Vangl2<Lp> PMID:14039372
- Id4 (inhibitor of DNA binding 4): Id4<tm1Fsky>/Id4<tm1Fsky> PMID:15882580
- Zic2 (zinc finger protein of the cerebellum 2): Zic2<tm1Jaru>/Zic2<tm1Jaru> PMID:10677508
- Myt1l (myelin transcription factor 1-like): Myt1l<em1Jdd>/Myt1l<+> PMID:34614421
- Mlst8 (MTOR associated protein, LST8 homolog (S. cerevisiae)): Mlst8<tm1Lex>/Mlst8<tm1Lex> PMID:17141160
- Tcf7l1 (transcription factor 7 like 1 (T cell specific, HMG box)): Tcf7l1<tm2Efu>/Tcf7l1<tm2Efu> PMID:14668413

Phenotype: abnormal brain development
aberrant or incomplete differentiation of the brain
Identifier: MP:0000913
Synonyms: brain development abnormalities
Parent terms: is a abnormal brain morphology; is a abnormal nervous system development
Child terms with annotated genes: abnormal embryonic neuroepithelial layer differentiation (17); delayed brain development (8); hydrocephaly (231); abnormal olfactory bulb development (31); abnormal forebrain development (227); abnormal midbrain development (61); holoprosencephaly (57); abnormal hindbrain development (172); abnormal cervical flexure morphology (2); abnormal midbrain-hindbrain boundary morphology (16); abnormal rhombic lip morphology (2); abnormal oligodendrocyte progenitor morphology (10)
